# ZNF124 (zinc finger protein 124)

Organism: Homo sapiens
Source: ChIP-Atlas target genes
Method: ChIP-seq peaks within 1 kb of the transcription start site, averaged over public experiments; at most 1,000 genes are listed

Genes ranked by mean peak score (1000):
NPAS4, XKR7, IQSEC3, MTRNR2L2, CELSR3, IL13RA1, HTR5A, MTRNR2L8, L1CAM, RAB37, GLRA1, CPLX2, INSM2, EPHA10, BARHL1, C9orf85, ABHD17B, ZNF264, CHGB, NSMCE4A, LRRC37A3, RPF1, RANBP3, SNAP25, SST,
PRMT5, HES3, LHFPL5, ANK1, CBX1, NPPB, SCRT1, TMEM181, SNX13, HS3ST2, PTPRN, MAPK8IP2, VGF, MED23, SLC12A5, GRM1, NTSR2, KCNK12, CCDC88A, TNFRSF10D, HPCA, SRRM3, IPO4, UNC80, PDE1C,
STX16, LMNA, CCDC92B, PLEKHM3, VWC2L, PCNA, MRPL44, IRF9, CYB5R4, GSPT1, SCGN, MMP24, CHRM4, SLC7A6OS, RBM28, PRMT7, CHRNB2, MTF2, DDX1, AARS2, PEX3, ADAT2, SLC39A3, CDK5RAP1, SCRT2,
NETO2, NME1-NME2, NME1, UCKL1, TACO1, KDM3A, RAD54L2, LEO1, RPL27, OGDHL, NRSN1, GTF3C3, COPS7B, SLC25A21, SCAMP5, MNAT1, SEZ6, COX7A2, MFF, SVOP, NDUFAF5, ESF1, DNAJC6, SNRPB2, KANSL3,
PGBD5, POLR3E, RABGGTA, G6PC3, E2F3, DRG2, NUF2, IKZF3, INTS12, GSTCD, DCP1A, AP3B2, RFC1, ZNFX1, STMN3, RBM45, SMG8, PSMF1, SNX11, ODC1, SIRT4, LRRC59, ANKRD36C, TMEM242, LEMD3,
NECTIN2, DTD2, NEDD8-MDP1, NEDD8, GMPR2, AAR2, TIGD1, EIF4E2, KATNA1, ERCC4, NDUFS7, GPR6, HMGA1, EAPP, WDR74, TTI2, GCFC2, TRIM74, CPNE4, RCC1, DSTYK, CLEC16A, AP3S2, RAB5IF, FASTKD1,
POLR2J3, H4C12, VTA1, NMBR, SRFBP1, RNF130, NCOA3, GDAP1L1, PPARD, LDAH, WTAP, TINF2, SOD2, ARL6IP1, RPTOR, NFKBIA, SMARCD2, METTL9, RPL38, WDR70, ZNF337, OPA1, KDM1A, HUS1, CRH,
NDUFAF1, HEMK2, FRA10AC1, CTNNB1, C19orf53, MOB4, EIF2D, NDUFS3, MTERF1, KBTBD4, CWC25, VPS25, TRIP4, RPL31, PBLD, HNRNPH3, COX16, TMEM101, RPS7, RPL10A, TOR1AIP1, SNRPB, CCAR2, TPH2, CHGA,
ZNF878, PRORP, PPP2R3C, SF3B6, FAM228B, SLC45A4, SCFD1, PMVK, LOC112694756, TOR3A, PRKDC, MCM4, CCNC, NET1, DPY19L4, SNRNP200, INO80C, HEATR5A, WDR36, CCDC107, STK25, KLHL20, WDR11, USP30, C12orf57,
ZFP1, H4C11, TOP3B, MIA2, COMMD2, TM9SF1, TATDN3, PSMD3, PMS2, NSL1, AIMP2, SLC25A10, STAT1, AGK, NEURL2, GTF2H4, GOT2, DPY30, CTSA, CDIP1, ZKSCAN2, POMZP3, DMAP1, SPOP, MRPL58,
ALG10B, RBL1, POLDIP3, NEK2, GJA10, GARS1, E2F6, MDP1, LONP2, EVI5, ABCC11, CPPED1, GTF2H2C, AATF, MRPS18C, HELQ, PTPRS, GTF2H2, VRK2, TTC4, SCAND1, RHOB, SCNM1, LYSMD1, CCR7,
TMA16, MRPL19, ATXN7L2, RBBP9, DCAF10, SLC44A1, ZNF165, PRELID2, MRPL16, INTS5, MITD1, ITGB3BP, EFCAB7, DEF6, NOL11, JUP, FITM2, RTEL1, GTF2H2C_2, NECAP2, ZSCAN31, ZNF292, MRPL21, IGHMBP2, FUS,
COMMD1, NDUFA12, IDH3B, RANBP2, FANCL, BNIP1, SGTA, RBBP5, OXA1L, THUMPD1, KIF16B, HTR1A, TSLIG3B, SSBP1, SNX17, SAYSD1, MRPL45, EIF2B4, ATIC, TTC33, MAN2C1, EXOC2, ROMO1, NFS1, FAM133B,
BICDL1, AURKAIP1, NPDC1, LRP2BP, DUS1L, CDCA7, ANKRD37, TEFM, MRPS23, KCNH6, COPS8, RIF1, ANKRD36, XRN2, SLBP, NOLC1, HAAO, PSMD6, INO80B, UBFD1, EARS2, SCG3, UPK3A, MRPL53, EFTUD2,
DNAAF19, ZCCHC3, USPL1, RAD50, OPRM1, HMGB1, CENPA, UQCC1, ZBTB45, UGGT1, STOML2, SRSF2, SEZ6L2, RPGRIP1L, MFSD11, FTO, ASPHD1, ZNF350, TTC21B, SULT1A4, SULT1A3, STX18, PGRMC2, HNRNPA1L2, ABCC6,
YARS1, S100PBP, RINT1, CRB1, SLC33A1, MST1, HDAC2, SLX9, EDEM2, C17orf75, ZNF133, STC2, CRLS1, CCDC83, TSPAN10, RRN3, PHF14, NPLOC4, KIFC1, ANKS4B, AP1AR, VPS29, RAD9B, NME6, NXF1,
TCEA2, SEC14L1, TMEM230, NR1D1, GPR78, DUS2, DDX28, ACTL6B, REXO5, MRPL3, MFAP3, GNAI1, FAM114A2, ERI2, GPR158, FAAH, RPL37, H4C15, H4C14, APOA2, UBA52, RUSF1, PFDN4, TMC7, FAM227B,
DTWD1, DDX19A, U2SURP, SLC35A3, GDAP1, ZNF26, SAR1B, DCLRE1C, ZNF286A, HPR, SMIM26, RWDD1, RAB3C, PIK3R3, NAT10, GALK2, DNAJC24, DCDC1, USP14, ABCA3, SLX1B, SLX1A, RTTN, RETSAT, NRL,
CDK5RAP3, BOLA2B, BOLA2, AGGF1, NOL10, AHCY, NBPF1, TSFM, TRIM44, SACM1L, FBXO31, FAM120B, CSRNP2, BMS1, TTC32, FRG1, BCAR3, ALKBH2, NUCLEOLIN, BAIAP2, ABT1, ZSCAN12, ZC3H7A, RSPH3, NDUFC2-KCTD14,
NDUFC2, NCOA7, CX3CL1, RBM12, CPNE1, AIP, ZBTB9, RNASEH1, C8orf33, WASHC2C, NOP14, MZT2A, LATS1, GRK4, DNER, UTP3, SLC24A1, NR1H3, INTS14, FAN1, BCL2L11, ACP2, MTIF2, DYNC1I2, DCAF11,
CMTR2, CITED2, BOLA2-SMG1P6, ZNF23, HBQ1, ZNF182, SPACA5, SNF8, DHX8, BRMS1L, BLOC1S5, KBTBD3, GINS3, BORCS7, ABHD12, AASDHPPT, WBP2, SNRPC, LRRC57, HAUS2, SPRYD4, NSFL1C, NOL12, NAA20, MRPL17,
EIF3F, COG7, XTBD1, CCDC15, SF3B5, PDHB, MRM3, GLOD4, CNPY3, ZNF843, TOB2, KNL1, G2E3, EIF4A3, BANP, TERF2, NSUN5, H3C2, TUT1, PPIP5K2, GIN1, CERS6, CBR1, UQCC6, ZMPSTE24,
TBC1D13, SMARCAL1, PET117, NFE2L2, KAT14, GRM2, ANKAR, XKR4, TIMM22, CDS2, TRMO, CDC16, ACSL6, R3HCC1, KRR1, HMGN4, DNAJC11, CSNK1G1, CRBN, TTI1, TSEN15, THOC3, RPRD1B, ZER1, TBC1D19,
NCOA5, C2CD5, TMEM208, RPS3, POLR3D, FBXL9P, INTS6, C10orf88, AP3B1, AIG1, IFT56, RRP15, KIF22, DHRS4, CSTF1, AURKA, ATXN1L, P4HA1, DAXX, COPS2, TOMM6, POLR2C, GPRIN1, ADPRS, SRP19,
TRAPPC6B, PAFAH2, DRAP1, C11orf68, ARL14EP, ACTR3, ZNF248, UGT2B10, SMG1, SLC9B1, RABL2B, NOP9, FAM53C, DHRS1, CDC25C, ADRA1D, ZNF76, RPL29, QTRT1, PKP4, PCID2, FANCA, CUL4A, HECTD1, GADD45A,
DYNC2LI1, DPP9, APMAP, TUBGCP3, TRAK2, STRADB, SRRT, SNX5, MGME1, STAT3, RIOK2, NDUFA10, GEMIN2, FOXJ3, PCOTH, MIPEP, KCTD5, CLK1, AGFG1, ACYP2, TRMT61B, ETFDH, EIF2B3, C4orf46, RPS20,
MRPS31, MPI, KMT2D, ICAM1, HM13, ALG1, ZMYND8, MAPK14, DDX41, BLOC1S6, ACSL3, ZNF638, STAU1, ILF3, GTF2H3, EIF3E, EIF2B1, TMEM126B, SCAPER, POLG, NOC3L, IFRD2, EFCAB13, DLG2, PRDX1,
MARCHF7, JRK, EIF3CL, EIF3C, ZNF473, VRK3, TSSK6, RPS15, NDUFA13, MRPL40, HIRA, GNAL, DNAJC19, ACBD4, IST1, EFHD1, TMEM186, PMM2, NOC4L, MRPL27, EME1, DHRS2, DDX51, ZNF3, TEX14,
RAD51C, GTF2F2, IFT38, ZNF282, TM9SF4, NABP1, HEXA, H3C3, FTL, WNT2B, NOL7, CHEK1, ABCF1, TRIM50, METTL2A, TRMU, TAF8, PPP4R3B, MRPS34, MCAT, EME2, CYP20A1, TMEM167B, TFRC, RUVBL1,
PSME3, MRPS10, GORASP2, EEFSEC, ATP6V1H, ZNF341, THADA, S100A8, REPS1, PARP2, HDAC4, ATXN2L, SNAI1, RMND1, LUC7L, LSG1, ATP5MC2, DCPH1, ZNF219, SART1, PIGL, MEIS1, EXD2, AOC2, TMEM222,
PYGB, KLF11, FBXO22, DBI, C2orf76, ATP5MJ, ALKBH3, RPL13, RALGAPA1, PHOSPHO2, EXO5, DHX40, CFAP210, ALG10, ZNF778, RPS3A, POLR3F, NANP, HSPE1-MOB4, HSPE1, HSPD1, H2BC17, H2AC17, DZANK1, SF3A3,
PRRG2, PACSIN2, NOSIP, DR1, CALM2, CALM1, ANKRD40, TXNDC9, TNRC6B, TAS1R1, SPNS1, SLC25A51, RPL23, NOL9, NAGK, METTL8, EIF5B, DCAF17, CLUL1, CCDC59, PTK6, CCNL1, ATP5MC3, ANKEF1, TMED4,
TBL3, SRSF11, SLC35F5, SLC25A13, SEC13, RPL6, LRRC40, KLB, CCND3, ZNF343, USP40, TMEM170A, TMEM169, SULT1A1, RPL5, POLR1H, PECR, MC1R, MAPK1IP1L, LARS1, WDR48, SCN11A, PARL, NUP153, HNRNPD,
SACK1D, ANAPC11, ALYREF, TIA1, TAF11, SRP68, IARS1, EEF2K, CFAP418, TOMM34, RPL12, PTPN4, PPM1H, LRSAM1, COA3, CNTD1, CENPS-CORT, CENPS, ATR, ZNF621, VPS37A, STK10, PNP, NSA2, GFM2,
FEM1B, CNOT7, BIRC6, ANAPC1, VPS16, RGL2, PCED1A, NUFIP2, HSPA1B, HIKESHI, EIF3G, DCHS2, VPS52, UBOX5, TAB1, SDAD1, RPS18, RGPD8, RGPD6, RGPD5, PPIL1, PPIH, MON1A, FASTKD5, TOB1,
PSMA1, PALB2, EPS8, DCTN5, CLTC, ADAT1, ZGPAT, TAF1B, SMARCC2, DUS4L-BCAP29, DUS4L, DDX18, CPNE9, COG5, ARFRP1, ZCCHC7, WWOX, TOR1A, RAB18, KCNH4, HPN, DHDDS, CIAO3, WDR89, UBR2,
SLC30A6, NUP85, NUP35, GEMIN6, CEP295, YTHDF1, SCLY, MRPS15, EIF1B, ADH5, VARS2, RALGAPA2, PRRC2B, PPP6C, POLR3B, POLD3, NUDT13, LRRD1, ITFG2, HIRIP3, HERPUD1, GSDMD, COX18, CD320, ARID1A,
ZFYVE27, TNFRSF21, TGDS, SLC30A5, RTF2, LRRC47, GLS, ESCO1, DHRS4L2, CYCS, CCDC117, CASC3, ATP5F1E, ADRM1, RARS1, RAB1A, ERLIN2, EPM2A, AKAP11, SCN3A, ILF2, ENTPD6, DDX46, C12orf43, ZNF846,
TVP23B, TTLL4, TAMM41, TMT1B, ID1, GINS1, FGFBP3, FBXO33, DHX16, CDKL5, ZNF451, SLC35H1, SEC23A, SAMD4B, PBK, LNPEP, BIRC5, ATAD2B, TRUB1, MED20, IFTAP, HBS1L, BYSL, UNC50, TK1,
SPC25, SMPD3, RBSN, PSMD14, MTG1, MSL2, KMT5A, FMNL3, FASTKD2, EPB41L4B, COA5, CLVS1, CCT4, ZC3HC1, UEVLD, SUMO1, RIMBP3, PPM1D, GLO1, DAAM1, CFL2, ATG16L1, SUPT7L, SLC4A1AP, SDHAF3
